Gene list: LPAR3
Species: Homo sapiens
Database: Harmonizome dataset Pathway Commons Protein-Protein Interactions
Description: lysophosphatidic acid receptor 3. This gene encodes a member of the G protein-coupled receptor family, as well as the EDG family of proteins. This protein functions as a cellular receptor for lysophosphatidic acid and mediates lysophosphatidic acid-evoked calcium mobilization. This receptor couples predominantly to G(q/11) alpha proteins. [provided by RefSeq, Jul 2008] (NCBI Entrez Gene Database, 23566)
Link: http://www.ncbi.nlm.nih.gov/gene/23566
Set type: interacting protein
Association: protein-protein associations from low-throughput or high-throughput protein-protein interaction data
Measurement: association by data aggregation

Genes (19):
- APP (amyloid beta precursor protein)
- CASP3 (caspase 3)
- EGFR (epidermal growth factor receptor)
- FOS (Fos proto-oncogene, AP-1 transcription factor subunit)
- GAB1 (GRB2 associated binding protein 1)
- GNA11 (G protein subunit alpha 11)
- GNA14 (G protein subunit alpha 14)
- GNA15 (G protein subunit alpha 15)
- GNAI2 (G protein subunit alpha i2)
- GNAQ (G protein subunit alpha q)
- JUN (Jun proto-oncogene, AP-1 transcription factor subunit)
- LYN (LYN proto-oncogene, Src family tyrosine kinase)
- NFKB1 (nuclear factor kappa B subunit 1)
- NFKBIA (NFKB inhibitor alpha)
- PIK3CB (phosphatidylinositol-4,5-bisphosphate 3-kinase catalytic subunit beta)
- PIK3R1 (phosphoinositide-3-kinase regulatory subunit 1)
- PLD2 (phospholipase D2)
- PTK2 (protein tyrosine kinase 2)
- RELA (RELA proto-oncogene, NF-kB subunit)
